PD148564
Homo sapiens, Probes & Drugs

Targets (10):
- FFP: biochemical pActivity 4.7
- HPGD (15-hydroxyprostaglandin dehydrogenase): biochemical pActivity 4.4
- LEF: biochemical pActivity 5.5
- NPC1 (NPC intracellular cholesterol transporter 1): biochemical pActivity 5.55
- NPSR1 (neuropeptide S receptor 1): biochemical pActivity 5.4
- RAB9A (RAB9A, member RAS oncogene family): biochemical pActivity 5.4
- RORC (RAR related orphan receptor C): biochemical pActivity 5.08
- TDP1 (tyrosyl-DNA phosphodiesterase 1): biochemical pActivity 4.25
- TP53 (tumor protein p53): biochemical pActivity 5.2
- TSHR (thyroid stimulating hormone receptor): biochemical pActivity 4.5
